# EBF4 (EBF transcription factor 4)

Organism: Homo sapiens
Source: ChEA3 tissue library, hematopoietic
Content: genes co-expressed with the factor in samples of this tissue

Co-expressed genes (300):
B3GNT3, OAS3, ME1, UROC1, GAPDH, FDFT1, DHCR7, FADS2, SREBF2, PLA2G3, SCD, NCAM2, LSS, RP5-860F19.8, DHCR24, PKM, DKK2, CENPVL3, ANKRD63, ACAT2, BCHE, HMGCR, ENO1, HMGCS1, RP11-182J1.14,
KRT18P21, TUBB, FASN, RP11-566K11.2, SLC39A14, TYMS, SQLE, MMRN1, ERF, NOS2, LRRC38, ECEL1, RP11-350J20.9, NRARP, MSN, BTN1A1, APOBEC3AP1, PRDX1, GDF1, PRPF19, MVD, FADS1, FKBP4, SIGLEC12, TUBA1B,
CCDC106, LMNB1, APP, YWHAG, LDHA, MAZ, TRIM28, SEMA3G, SLC7A1, ABCA3, PABPC4L, HK2, INSIG1, RP11-107F6.4, CIMIP2C, PRDM13, CYP26A1, LY6E, C1QBP, TRIM26BP, APH1A, PPP6R1, LAPTM4B, TAS2R46, TOMM20,
ZNF664, HMGN1P13, ZNF768, EIF5A, PVALEF, RP11-11A9.2, LMNB2, EDIL3, NXPH2, PACSIN3, RAC3, SENP3, GBE1, KHSRP, ARHGDIA, SCAF1, PAX2, PCYT2, DIAPH1, AGPAT2, EVA1B, EXOC3L1, RP11-11A9.1, ALDOA, EIF4G1,
ZBTB12, PSMD3, CCT4, SURF4, SCRN1, HSPA8, PRRC2A, TGFB1, TMEM109, SPINDOC, GANAB, TMEM97, MCM2, FDPS, RP11-143E21.1, ABBA01000934.1, ST3GAL4, GNB1, FBXL19, CERS1, AP000403.3, NDRG1, SLCO4A1, ATP2A2, SSRP1,
LRP5, ZNF488, NRROS, NUCLEOLIN, SBK3, PTBP1, WDR5, MUC4, ROPN1L, GAL3ST3, MRPL12, NUCKS1, ADAMTS20, KPNB1, SOX18, EGFL7, KLHDC3, EEF2, TMEM123, SF3A2, CALR, SMIM17, HDGF, ESYT1, ELAVL1,
HMGA1, ECM1, MTSS2, SEC61A1, ACTG1, SRSF1, MYC, YWHAQ, NELFB, LRFN4, NPM3, CDK2AP1, CDK4, FZD9, SLC1A5, ICMT, PCDHB8, ASPNAT, MCM6, TPM4, IDH2, ISG15, CHTF8, CCAR2, NCKIPSD,
PCNA, RP11-434C1.4, WDR82, PPM1F, KHDRBS1, CCM2L, PRR12, RCOR2, CIC, NOP9, LZTS2, MTA2, HNRNPUL1, HNRNPA0, TPT1, CBX2, PCDHGA11, ATN1, OAS2, FAM168B, ALX3, IPO7, NUDT21, FAM78A, ACLY,
HNRNPK, ZSWIM3, HNRNPM, PCBP1, LRRC59, PSME3, MLC1, KCNAB2, GHRHR, CLUH, ENO2, KDM5C, SMARCB1, U2AF2, STIP1, MDFI, PRRC2B, PTPRF, GPC3, ARHGAP35, FOXA2, AC255361.1, GPC6, CALM3, TTLL12,
SNRPB, JAG2, PGK1, RPL37A, THAP5P1, STK25P1, PHGDH, ALDOC, CERS2, RALY, MTA1, DDB1, ENTREP2, CHST11, RPS2, RPL11, FBL, PTGES3, ALDH18A1, PTGER1, SLC16A13, AVEN, SLC39A3, RPL7A, ATAD3A,
MVK, CHERP, USP5, PDIA6, SMARCD1, RPS2P5, OR7E104P, NACC1, ABL1, B3GALT6, FUS, CTC-281F24.5, CFL1, SLC29A2, SF3A1, VPS37D, MYRF, SPATA45, ZNF358, CLSTN1, NME4, ILF3, KLK14, BTBD2, PTPN11,
CDH24, PRMT1, CTB-50L17.10, DUT, ACTN4, TRIM25, HNRNPUL2, CANX, NALF2, SLC25A3, CRYBB3, DNASE1L2, DHFR, AP000344.4, SELENON, GATA2, TRAF7, NAA50, BLTP2, AC087762.1, NCAM1, VCP, RPL39, FMC1-LUC7L2, STAT1
